Joubert Syndrome 2
Rattus norvegicus, Alliance of Genome Resources disease annotations

A Joubert syndrome characterized by molar tooth sign on brain MRI, hypotonia, developmental delay, oculomotor apraxia, and breathing abnormalities that has material basis in mutation in the TMEM216 gene on chromosome 11q12.2.

Identifier: DOID:0110988
Synonyms: Cerebellooculorenal syndrome 2; CORS2; JBTS2; JOUBERT SYNDROME TYPE 2
Parent terms: is a Joubert syndrome; is a cystic kidney disease; is a Eye Abnormalities
Evidence codes: IEA electronic annotation

Associated genes (1):
- Tmem216 (transmembrane protein 216): implicated via orthology, IEA based on TMEM216 (Hsa)
